Organism: Rattus norvegicus
Source: Gene Ontology annotations
Aspect: biological process
Evidence codes: IEA electronic annotation; IEP expression pattern

Genes annotated directly (4):
- Tyms (thymidylate synthetase): involved in, IEP PMID:9524100
- Rrm1 (ribonucleotide reductase catalytic subunit M1): involved in, IEP PMID:10204803
- Tymp (thymidine phosphorylase): involved in, IEA
- Rrm2 (ribonucleotide reductase regulatory subunit M2): involved in, IEP PMID:10204803

Further genes annotated to more specific terms (15):
Aldh6a1, Cad, Cmpk1, Cps1, Ctps1, Ctps2, Dhfr, Dhodh, Dpyd, Dpys, Mapk1, Mtor, Shmt1, Tet2, Umps

GO term: pyrimidine nucleobase metabolic process
The chemical reactions and pathways involving pyrimidine nucleobases, 1,3-diazine, organic nitrogenous bases.
Identifier: GO:0006206
Synonyms: pyrimidine base metabolic process; pyrimidine base metabolism
Parent terms: is a nucleobase metabolic process; is a pyrimidine-containing compound metabolic process
Child terms with annotated genes: pyrimidine nucleobase catabolic process (3); pyrimidine nucleobase biosynthetic process (11); cytosine metabolic process (2); thymine metabolic process (3); uracil metabolic process (3)
